# GOBP_AROMATIC_AMINO_ACID_METABOLIC_PROCESS

Organism: Mus musculus
Source: MSigDB 2026.2.Mm, GO biological process

aromatic amino acid metabolic process

Members (32):
- 4930438A08Rik (RIKEN cDNA 4930438A08 gene)
- Acmsd (amino carboxymuconate semialdehyde decarboxylase)
- Afmid (arylformamidase)
- Amdhd1 (amidohydrolase domain containing 1)
- Fah (fumarylacetoacetate hydrolase)
- Ftcd (formiminotransferase cyclodeaminase)
- Gstz1 (glutathione transferase zeta 1 (maleylacetoacetate isomerase))
- Haao (3-hydroxyanthranilate 3,4-dioxygenase)
- Hal (histidine ammonia lyase)
- Hdc (histidine decarboxylase)
- Hgd (homogentisate 1, 2-dioxygenase)
- Hpd (4-hydroxyphenylpyruvic acid dioxygenase)
- Hpdl (4-hydroxyphenylpyruvate dioxygenase-like)
- Ido1 (indoleamine 2,3-dioxygenase 1)
- Ido2 (indoleamine 2,3-dioxygenase 2)
- Il4i1 (interleukin 4 induced 1)
- Kmo (kynurenine 3-monooxygenase)
- Kyat3 (kynurenine aminotransferase 3)
- Kynu (kynureninase)
- Lao1 (L-amino acid oxidase 1)
- Nadsyn1 (NAD synthetase 1)
- Nmnat2 (nicotinamide nucleotide adenylyltransferase 2)
- Pah (phenylalanine hydroxylase)
- Pcbd1 (pterin 4 alpha carbinolamine dehydratase/dimerization cofactor of hepatocyte nuclear factor 1 alpha (TCF1) 1)
- Pcbd2 (pterin 4 alpha carbinolamine dehydratase/dimerization cofactor of hepatocyte nuclear factor 1 alpha (TCF1) 2)
- Qprt (quinolinate phosphoribosyltransferase)
- Tat (tyrosine aminotransferase)
- Tdo2 (tryptophan 2,3-dioxygenase)
- Th (tyrosine hydroxylase)
- Tph1 (tryptophan hydroxylase 1)
- Tph2 (tryptophan hydroxylase 2)
- Uroc1 (urocanase domain containing 1)

Exact source: GO:0009072
